# Decreased Interferon-Beta Secretion MP:0008565

Organism: Mus musculus
Source: Enrichr library MGI Mammalian Phenotype Level 4 2024
Set type: genes associated with a phenotype
Resource: http://www.informatics.jax.org/

Genes (29):
- Irf1 (interferon regulatory factor 1)
- Arhgef2 (Rho/Rac guanine nucleotide exchange factor 2)
- Irf7 (interferon regulatory factor 7)
- Tril (TLR4 interactor with leucine-rich repeats)
- Mavs (mitochondrial antiviral signaling protein)
- Rsad2 (radical S-adenosyl methionine domain containing 2)
- Map3k8 (mitogen-activated protein kinase kinase kinase 8)
- Ticam1 (TIR domain containing adaptor molecule 1)
- Ifih1 (interferon induced with helicase C domain 1)
- Trim14 (tripartite motif-containing 14)
- Tbk1 (TANK-binding kinase 1)
- Cc2d1a (coiled-coil and C2 domain containing 1A)
- Usp20 (ubiquitin specific peptidase 20)
- Hcfc2 (host cell factor C2)
- Tlr4 (toll-like receptor 4)
- Tradd (TNFRSF1A-associated via death domain)
- Dhx58 (DExH-box helicase 58)
- Tlr3 (toll-like receptor 3)
- Peli1 (pellino 1)
- Ifnar2 (interferon (alpha and beta) receptor 2)
- Tlr9 (toll-like receptor 9)
- Irak4 (interleukin-1 receptor-associated kinase 4)
- Mex3c (mex3 RNA binding family member C)
- Ifnar1 (interferon (alpha and beta) receptor 1)
- Msr1 (macrophage scavenger receptor 1)
- Slc15a4 (solute carrier family 15, member 4)
- Ifi204 (interferon activated gene 204)
- Nlrc5 (NLR family, CARD domain containing 5)
- Cd200r1 (CD200 receptor 1)
